Organism: Mus musculus
Source: miEAA, miRWalk GO mature

microRNAs (9):
- mmu-let-7b-5p
- mmu-miR-149-5p
- mmu-miR-15a-5p
- mmu-miR-190a-5p
- mmu-miR-223-3p
- mmu-miR-26a-5p
- mmu-miR-297a-5p
- mmu-miR-30a-5p
- mmu-miR-340-5p

microRNA set: GO0035278 negative regulation of translation involved in gene silencing by mirna
